# TRIMIPRAMINE

Organism: Homo sapiens
Source: DGIdb

Targets (31):
- CYP2B6 (cytochrome P450 family 2 subfamily B member 6): PharmGKB
- CYP1A2 (cytochrome P450 family 1 subfamily A member 2): PharmGKB
- SLC6A2 (solute carrier family 6 member 2): inhibitor; GuideToPharmacology, TEND, TTD, TdgClinicalTrial
- RPTOR (regulatory associated protein of MTOR complex 1): PharmGKB
- BDNF (brain derived neurotrophic factor): PharmGKB
- EPHX1 (epoxide hydrolase 1): PharmGKB
- HTR1A (5-hydroxytryptamine receptor 1A): PharmGKB
- ADGRL3 (adhesion G protein-coupled receptor L3): PharmGKB
- CYP2D6 (cytochrome P450 family 2 subfamily D member 6 (gene/pseudogene)): FDA, PharmGKB
- SLC6A4 (solute carrier family 6 member 4): inhibitor; GuideToPharmacology, PharmGKB, TEND, TdgClinicalTrial
- CYP3A4 (cytochrome P450 family 3 subfamily A member 4): PharmGKB
- NEFM (neurofilament medium chain): PharmGKB
- DDIT4 (DNA damage inducible transcript 4): PharmGKB
- COMT (catechol-O-methyltransferase): PharmGKB
- FCHSD1 (FCH and double SH3 domains 1): PharmGKB
- RGS4 (regulator of G protein signaling 4): PharmGKB
- CYP2C19 (cytochrome P450 family 2 subfamily C member 19): PharmGKB
- AKT1 (AKT serine/threonine kinase 1): PharmGKB
- DRD1 (dopamine receptor D1): DTC
- CES1 (carboxylesterase 1): PharmGKB
- GRIK2 (glutamate ionotropic receptor kainate type subunit 2): PharmGKB
- DRD3 (dopamine receptor D3): PharmGKB
- CYP2C9 (cytochrome P450 family 2 subfamily C member 9): PharmGKB
- GRIK4 (glutamate ionotropic receptor kainate type subunit 4): PharmGKB
- CBX1 (chromobox 1): DTC
- CACNG2 (calcium voltage-gated channel auxiliary subunit gamma 2): PharmGKB
- CRHR1 (corticotropin releasing hormone receptor 1): PharmGKB
- OPRM1 (opioid receptor mu 1): PharmGKB
- HLA-A (major histocompatibility complex, class I, A): PharmGKB
- HTR2A (5-hydroxytryptamine receptor 2A): PharmGKB
- SLC6A3 (solute carrier family 6 member 3): inhibitor; GuideToPharmacology
